GO term: cellular detoxification of nitrogen compound
Species: Canis lupus familiaris
Database: Gene Ontology annotations
Description: Any cellular process that reduces or removes the toxicity of nitrogenous compounds which are dangerous or toxic. This includes the aerobic conversion of toxic compounds to harmless substances.
Identifier: GO:0070458
Synonyms: cellular detoxification of nitrogenous compound
Parent terms: is a detoxification of nitrogen compound; is a cellular detoxification; part of cellular response to stress
Aspect: biological process
Evidence codes: IEA electronic annotation

Genes annotated directly (1):
- TST (thiosulfate sulfurtransferase): involved in, IEA
